Organism: Caenorhabditis elegans
Source: WormBase phenotype annotations

Genes whose perturbation gives this phenotype (1):
- glc-1 (Glutamate-gated chloride channel alpha): (allele) WBPaper00040740

Phenotype: abamectin resistant
Animals survive longer, or do not respond to the same degree as control animals under similar conditions of abamectin exposure.
Identifier: WBPhenotype:0002048
Parent terms: is a chemical resistant; is a abamectin repsonse variant
